cell leading edge
Drosophila melanogaster, Gene Ontology annotations

The area of a motile cell closest to the direction of movement.

Identifier: GO:0031252
Synonyms: front of cell; leading edge of cell
Parent terms: is a cellular anatomical structure
Child terms with annotated genes: ruffle (9); lamellipodium (20); leading edge membrane (103); cell leading edge cell cortex (1)
Aspect: cellular component
Evidence codes: IBA biological aspect of ancestor; IDA direct assay; IEA electronic annotation

Genes annotated directly (13):
- mys (myospheroid): located in, IDA PMID:15596544
- Zasp52 (Z band alternatively spliced PDZ-motif protein 52): located in, IDA PMID:24846727
- Pak (p21-activated kinase): located in, IDA PMID:8628256
- Lar (Leukocyte-antigen-related-like): located in, IDA PMID:28292425
- zip (zipper): located in, IDA PMID:17846121; IDA PMID:18816840
- Rap1 (Rap1 GTPase): located in, IDA PMID:20495554
- ena (enabled): located in, IDA PMID:17507404
- Git (G protein-coupled receptor kinase interacting ArfGAP): located in, IDA PMID:18996366
- Arp3 (Actin-related protein 3): located in, IEA
- Kat60 (Katanin 60): located in, IDA PMID:21378981
- stck (steamer duck): located in, IDA PMID:15596544
- CG33111 (uncharacterized protein): is active in, IBA
- dpp (decapentaplegic): located in, IDA PMID:18816840

Further genes annotated to more specific terms (126):
- Abi (Abelson interacting protein)
- Abp1 (Actin binding protein 1)
- Arpc5 (Actin-related protein 2/3 complex, subunit 5)
- bero (belly roll)
- Cdc42 (Cell division cycle 42)
- CG32066 (uncharacterized protein)
- CG6805 (uncharacterized protein)
- CG8916 (uncharacterized protein)
- CG9288 (uncharacterized protein)
- CG9784 (uncharacterized protein)
- Cortactin (cortactin)
- DIP-alpha (Dpr-interacting protein alpha)
- DIP-gamma (Dpr-interacting protein gamma)
- DIP-kappa (Dpr-interacting protein kappa)
- DIP-lambda (Dpr-interacting protein lambda)
- dlg1 (discs large 1)
- dpr1 (defective proboscis extension response 1)
- dpr10 (defective proboscis extension response 10)
- dpr11 (defective proboscis extension response 11)
- dpr12 (defective proboscis extension response 12)
- dpr13 (defective proboscis extension response 13)
- dpr14 (defective proboscis extension response 14)
- dpr15 (defective proboscis extension response 15)
- dpr16 (defective proboscis extension response 16)
- dpr17 (defective proboscis extension response 17)
- dpr18 (defective proboscis extension response 18)
- dpr19 (defective proboscis extension response 19)
- dpr2 (defective proboscis extension response 2)
- dpr20 (defective proboscis extension response 20)
- dpr21 (defective proboscis extension response 21)
- dpr3 (defective proboscis extension response 3)
- dpr4 (defective proboscis extension response 4)
- dpr5 (defective proboscis extension response 5)
- dpr6 (defective proboscis extension response 6)
- dpr7 (defective proboscis extension response 7)
- dpr8 (defective proboscis extension response 8)
- dpr9 (defective proboscis extension response 9)
- Efa6 (Exchange factor for Arf 6)
- Fas2 (Fasciclin 2)
- GMF (Glia maturation factor)
- Grd (Glycine receptor)
- inaE (inactivation no afterpotential E)
- Ir64a (Ionotropic receptor 64a)
- Ir8a (Ionotropic receptor 8a)
- l(2)gl (lethal (2) giant larvae)
- LRR (Leucine-rich repeat)
- mbc (myoblast city)
- Naus (Nausicaa)
- Or10a (Odorant receptor 10a)
- Or13a (Odorant receptor 13a)
- Or19a (Odorant receptor 19a)
- Or19b (Odorant receptor 19b)
- Or1a (Odorant receptor 1a)
- Or22a (Odorant receptor 22a)
- Or22b (Odorant receptor 22b)
- Or22c (Odorant receptor 22c)
- Or23a (Odorant receptor 23a)
- Or24a (Odorant receptor 24a)
- Or2a (Odorant receptor 2a)
- Or30a (Odorant receptor 30a)
- Or33a (Odorant receptor 33a)
- Or33b (Odorant receptor 33b)
- Or33c (Odorant receptor 33c)
- Or35a (Odorant receptor 35a)
- Or42a (Odorant receptor 42a)
- Or42b (Odorant receptor 42b)
- Or43a (Odorant receptor 43a)
- Or43b (Odorant receptor 43b)
- Or45a (Odorant receptor 45a)
- Or45b (Odorant receptor 45b)
- Or46a (Odorant receptor 46a)
- Or47a (Odorant receptor 47a)
- Or47b (Odorant receptor 47b)
- Or49a (Odorant receptor 49a)
- Or49b (Odorant receptor 49b)
- Or56a (Odorant receptor 56a)
- Or59a (Odorant receptor 59a)
- Or59b (Odorant receptor 59b)
- Or59c (Odorant receptor 59c)
- Or63a (Odorant receptor 63a)
- Or65a (Odorant receptor 65a)
- Or65b (Odorant receptor 65b)
- Or65c (Odorant receptor 65c)
- Or67a (Odorant receptor 67a)
- Or67b (Odorant receptor 67b)
- Or67c (Odorant receptor 67c)
- Or67d (Odorant receptor 67d)
- Or69a (Odorant receptor 69a)
- Or71a (Odorant receptor 71a)
- Or74a (Odorant receptor 74a)
- Or7a (Odorant receptor 7a)
- Or82a (Odorant receptor 82a)
- Or83a (Odorant receptor 83a)
- Or83c (Odorant receptor 83c)
- Or85a (Odorant receptor 85a)
- Or85b (Odorant receptor 85b)
- Or85c (Odorant receptor 85c)
- Or85d (Odorant receptor 85d)
- Or85e (Odorant receptor 85e)
- Or85f (Odorant receptor 85f)
- Or88a (Odorant receptor 88a)
- Or92a (Odorant receptor 92a)
- Or94a (Odorant receptor 94a)
- Or94b (Odorant receptor 94b)
- Or98a (Odorant receptor 98a)
- Or98b (Odorant receptor 98b)
- Or9a (Odorant receptor 9a)
- Orco (Odorant receptor co-receptor)
- Pak3 (Pak3)
- Pez (Pez)
- Pkn (Protein kinase N)
- ppk (pickpocket)
- ppk26 (pickpocket 26)
- psidin (phagocyte signaling impaired)
- Rab35 (Rab35)
- Rac1 (Rac1)
- Rdl (Resistant to dieldrin)
- rhea (rhea)
- RtGEF (Rho-type guanine nucleotide exchange factor)
- Ser (Serrate)
- Shaw (Shaker cognate w)
- Shawl (Shaw-like)
- sl (small wing)
- step (steppke)
- Swip-1 (Swiprosin-1)
- Whamy (WHAMM and JMY related)
